Organism: Homo sapiens
Source: Harmonizome dataset Pathway Commons Protein-Protein Interactions
Set type: interacting protein
Association: protein-protein associations from low-throughput or high-throughput protein-protein interaction data
Measurement: association by data aggregation

Genes (19):
ACVR1B ACVR1C ACVR2A ACVR2B BAMBI CFC1 CRIPTO FKBP1A GDF1 HRAS MAP3K7 MAP3K7CL NODAL NRAS RRAS SMAD1 SMAD2 SMAD3 SMAD9

Gene list: LEFTY1
left-right determination factor 1. This gene encodes a member of the TGF-beta family of proteins. A similar secreted protein in mouse plays a role in left-right asymmetry determination of organ systems during development. Alternative processing of this protein can yield three different products. This gene is closely linked to both a related family member and a related pseudogene. [provided by RefSeq, Jul 2008] (NCBI Entrez Gene Database, 10637)
Link: http://www.ncbi.nlm.nih.gov/gene/10637
